Organism: Homo sapiens
Source: Probes & Drugs

Targets (4):
- ALB (albumin): biochemical pActivity 4.87
- BCL2 (BCL2 apoptosis regulator): biochemical pActivity 7.17; cellular pActivity 5.14
- BCL2L1 (BCL2 like 1): biochemical pActivity 6.44; cellular pActivity 7.09
- BCL2L2 (BCL2 like 2): biochemical pActivity 6.34

Compound: A-385358
